Organism: Homo sapiens
Source: Harmonizome dataset Pathway Commons Protein-Protein Interactions
Set type: interacting protein
Association: protein-protein associations from low-throughput or high-throughput protein-protein interaction data
Measurement: association by data aggregation

Genes (5):
- NFKB2 (nuclear factor kappa B subunit 2)
- AGER (advanced glycosylation end-product specific receptor)
- NFKB1 (nuclear factor kappa B subunit 1)
- CACYBP (calcyclin binding protein)
- RELA (RELA proto-oncogene, NF-kB subunit)

Gene set: S100A12
S100 calcium binding protein A12. The protein encoded by this gene is a member of the S100 family of proteins containing 2 EF-hand calcium-binding motifs. S100 proteins are localized in the cytoplasm and/or nucleus of a wide range of cells, and involved in the regulation of a number of cellular processes such as cell cycle progression and differentiation. S100 genes include at least 13 members which are located as a cluster on chromosome 1q21. This protein is proposed to be involved in specific calcium-dependent signal transduction pathways and its regulatory effect on cytoskeletal components may modulate various neutrophil activities. The protein includes an antimicrobial peptide which has antibacterial activity. [provided by RefSeq, Nov 2014] (NCBI Entrez Gene Database, 6283)
Link: http://www.ncbi.nlm.nih.gov/gene/6283
